presynaptic chaperone-mediated protein folding
Homo sapiens, SynGO

GO term: SYNGO:presyn_chaperoneProteinFolding

Annotated genes (3):
- DNAJC5 (DnaJ heat shock protein family (Hsp40) member C5): PMID 21151134 (intacttissue, cultneuron, cellfree, confocal, wb, knockout, overexpression)
- HSPA8 (heat shock protein family A (Hsp70) member 8): PMID 21151134 (intacttissue, cellfree, wb, ip, overexpression)
- SGTA (small glutamine rich tetratricopeptide repeat co-chaperone alpha): PMID 21151134 (cellfree, wb, antibody)
